Organism: Bos taurus
Source: Gene Ontology annotations
Aspect: cellular component
Evidence codes: IBA biological aspect of ancestor; IEA electronic annotation

Genes annotated directly (4):
- LIG4 (DNA ligase 4): part of, IBA; IEA
- XRCC4 (X-ray repair cross complementing 4): part of, IEA
- XRCC5 (X-ray repair cross complementing 5): part of, IEA
- XRCC6 (X-ray repair cross complementing 6): part of, IEA

GO term: DNA-dependent protein kinase-DNA ligase 4 complex
A large protein complex which is involved in the repair of DNA double-strand breaks and, in mammals, V(D)J recombination events. It consists of the DNA-dependent protein kinase catalytic subunit (DNA-PKcs), the DNA end-binding heterodimer Ku, the nuclear phosphoprotein XRCC4 or a homolog thereof, and DNA ligase IV.
Identifier: GO:0005958
Parent terms: is a nonhomologous end joining complex; is a nuclear protein-containing complex
